Organism: Drosophila melanogaster
Source: Alliance of Genome Resources disease annotations
Evidence codes: IEA electronic annotation

Associated genes (1):
- G9a (G9a): implicated via orthology, IEA based on EHMT1 (Hsa)

Further genes annotated to more specific terms (2):
Lpt, trr

Disease: Kleefstra syndrome
A syndrome that is characterized by developmental delay and intellectual disability, severely limited or absent speech, and weak muscle tone.
Identifier: DOID:0080597
Parent terms: is a intellectual disability; is a congenital heart disease; is a syndrome; is a Craniofacial Abnormalities
Child terms with annotated genes: Kleefstra syndrome 1 (1); Kleefstra syndrome 2 (2)
